adenylate cyclase-inhibiting G protein-coupled receptor signaling pathway
Drosophila melanogaster, Gene Ontology annotations

A G protein-coupled receptor signaling pathway in which the signal is transmitted via the inhibition of adenylyl cyclase activity and a subsequent decrease in the intracellular concentration of cyclic AMP (cAMP).

Identifier: GO:0007193
Synonyms: adenylate cyclase-inhibiting GPCR signaling pathway; G protein signaling, adenylate cyclase inhibiting pathway; G protein signaling, adenylyl cyclase inhibiting pathway; G protein signalling, adenylate cyclase inhibiting pathway; G protein signalling, adenylyl cyclase inhibiting pathway; G-protein signaling, adenylate cyclase inhibiting pathway
Parent terms: is a adenylate cyclase-modulating G protein-coupled receptor signaling pathway
Child terms with annotated genes: adenylate cyclase-inhibiting G protein-coupled glutamate receptor signaling pathway (2); adenylate cyclase-inhibiting G protein-coupled acetylcholine receptor signaling pathway (2); adenylate cyclase-inhibiting serotonin receptor signaling pathway (2); adenylate cyclase-inhibiting adrenergic receptor signaling pathway (2)
Aspect: biological process
Evidence codes: IBA biological aspect of ancestor; IDA direct assay; IMP mutant phenotype

Genes annotated directly (8):
- TyrRII (Tyramine receptor II): involved in, IDA PMID:23356740
- Octalpha2R (alpha2-adrenergic-like octopamine receptor): involved in, IDA PMID:28942992
- GABA-B-R2 (metabotropic GABA-B receptor subtype 2): involved in, IDA PMID:11168554
- smo (smoothened): involved in, IMP PMID:18987629
- MsR2 (Myosuppressin receptor 2): involved in, IDA PMID:14555656
- Ilp4 (Insulin-like peptide 4): involved in, IBA
- MsR1 (Myosuppressin receptor 1): involved in, IDA PMID:14555656
- GABA-B-R1 (metabotropic GABA-B receptor subtype 1): involved in, IDA PMID:11168554

Further genes annotated to more specific terms (7):
- Oct-TyrR (Octopamine-Tyramine receptor)
- mAChR-B (muscarinic Acetylcholine Receptor, B-type)
- mGluR (metabotropic Glutamate Receptor)
- boss (bride of sevenless)
- 5-HT1A (5-hydroxytryptamine (serotonin) receptor 1A)
- 5-HT1B (5-hydroxytryptamine (serotonin) receptor 1B)
- mAChR-A (muscarinic Acetylcholine Receptor, A-type)
